nuclear envelope
Homo sapiens, Gene Ontology annotations

The double lipid bilayer that encloses the nucleus, separating its contents from the cytoplasm. It consists of an inner and outer nuclear membrane, with an intermembrane space (20-40 nm wide, also called the perinuclear space) between them. The envelope is supported by the nuclear lamina and contains nuclear pore complexes, which regulate molecular transport.

Identifier: GO:0005635
Parent terms: is a organelle envelope; part of nucleus; part of endomembrane system
Child terms with annotated genes: nuclear envelope lumen (11); nuclear pore (97); nuclear lamina (15); nuclear membrane (273); microtubule organizing center attachment site (12); nuclear membrane protein complex (12)
Aspect: cellular component
Evidence codes: EXP inferred from experiment; IBA biological aspect of ancestor; IDA direct assay; IEA electronic annotation; IMP mutant phenotype; ISS sequence or structural similarity; NAS non-traceable author statement; TAS traceable author statement

Genes annotated directly (145):
- CETN3 (centrin 3): located in, EXP PMID:23591820; IEA
- BNIP3 (BCL2 interacting protein 3): is active in, IBA | located in, IDA PMID:7954800
- NXF1 (nuclear RNA export factor 1): located in, EXP PMID:18596238; EXP PMID:23591820; IEA
- NUP107 (nucleoporin 107): located in, IDA PMID:24315095; TAS
- SIRT1 (sirtuin 1): located in, IDA PMID:15469825
- LBR (lamin B receptor): located in, TAS; IEA
- LMNA (lamin A/C): colocalizes with, IMP PMID:21610090 | located in, IDA PMID:18606848; IDA (part of epithelial cell of cervix; part of kidney epithelial cell; part of skin fibroblast) PMID:27534416; EXP PMID:29599122; TAS PMID:3453101; 4 more
- NUP214 (nucleoporin 214): located in, IDA PMID:24315095; IEA
- DDX19B (DEAD-box helicase 19B): located in, IDA
- NUP42 (nucleoporin 42): colocalizes with, IDA PMID:22250199; IBA | located in, IDA PMID:24315095
- LTC4S (leukotriene C4 synthase): is active in, IBA | located in, IDA PMID:19233132; IDA PMID:7599836; TAS
- TNPO3 (transportin 3): is active in, IBA | located in, IDA PMID:31192305; IEA
- BAX (BCL2 associated X, apoptosis regulator): located in, IDA PMID:12925958
- DCTN1 (dynactin subunit 1): located in, IDA PMID:20679239; IEA
- SUN2 (Sad1 and UNC84 domain containing 2): colocalizes with, IDA PMID:21610090 | is active in, IBA | located in, TAS PMID:10375507; EXP PMID:15082709; IDA PMID:16380439; EXP PMID:17132086; 3 more
- NAPEPLD (N-acyl phosphatidylethanolamine phospholipase D): located in, EXP PMID:25684574; ISS; IEA
- RAB40B (RAB40B, member RAS oncogene family): located in, IDA PMID:22042847
- NUP35 (nucleoporin 35): located in, IDA PMID:24315095; TAS
- RTN4 (reticulon 4): located in, IDA PMID:11126360
- NRM (nurim): located in, IDA PMID:10402458
- NUP62 (nucleoporin 62): located in, IDA; IDA PMID:17098863; IDA PMID:24107630; IDA PMID:24315095; 2 more
- AGPAT5 (1-acylglycerol-3-phosphate O-acyltransferase 5): located in, IDA PMID:21173190; IEA
- ROGDI (rogdi atypical leucine zipper): located in, IDA PMID:22482807; IEA
- GOLT1A (golgi transport 1A): located in, IDA PMID:10406798
- CALR3 (calreticulin 3): located in, IDA PMID:21590275
- MAPK3 (mitogen-activated protein kinase 3): located in, IDA PMID:20455999
- MTMR8 (myotubularin related protein 8): is active in, IBA | located in, IDA PMID:16787938; IEA
- LEMD2 (LEM domain nuclear envelope protein 2): colocalizes with, IDA (existence overlaps mitotic interphase) PMID:28242692 | located in, TAS; IEA
- NUP210 (nucleoporin 210): located in, IDA PMID:24315095; TAS; IEA
- INSR (insulin receptor): colocalizes with, IDA PMID:19406747
- NDC1 (NDC1 transmembrane nucleoporin): located in, IDA PMID:24315095; TAS
- NUP188 (nucleoporin 188): located in, IDA PMID:24315095; TAS
- ATR (ATR checkpoint kinase): is active in, IDA PMID:25083873; IDA PMID:37788673; IDA PMID:37832547 | located in, IEA
- SYNE3 (spectrin repeat containing nuclear envelope family member 3): located in, IDA PMID:21937718; IDA PMID:22518138; IEA
- KASH5 (KASH domain containing 5): located in, EXP PMID:35587281; IEA
- TPR (translocated promoter region, nuclear basket protein): located in, EXP PMID:12424524; IDA PMID:17098863; IDA PMID:24315095; IDA PMID:24970816; 2 more
- PLPP6 (phospholipid phosphatase 6): located in, EXP PMID:18930839; IEA
- CBX5 (chromobox 5): located in, TAS PMID:8663349
- AAAS (aladin WD repeat nucleoporin): located in, IDA PMID:24315095; IDA PMID:27754849; TAS; IEA
- SYNE1 (spectrin repeat containing nuclear envelope protein 1): located in, IDA PMID:11792814; IEA
- BROX (BRO1 domain and CAAX motif containing): located in, IDA PMID:34818527
- DHRS2 (dehydrogenase/reductase 2): located in, IDA PMID:11997086
- RAE1 (ribonucleic acid export 1): located in, IDA PMID:24315095; EXP PMID:33360543; IDA PMID:9256445; TAS; 1 more
- BNIP2 (BCL2 interacting protein 2): located in, IDA PMID:7954800
- PARP11 (poly(ADP-ribose) polymerase family member 11): located in, IDA PMID:25673562
- EMD (emerin): colocalizes with, IMP PMID:21610090 | located in, IDA; IDA PMID:16858403; IDA (part of epithelial cell of cervix; part of kidney epithelial cell) PMID:27534416; TAS PMID:8589715; 2 more
- NUP155 (nucleoporin 155): located in, IDA PMID:19070573; IDA PMID:24315095; TAS; IEA
- SMPD4 (sphingomyelin phosphodiesterase 4): located in, EXP PMID:31495489; ISS; IEA
- FAM156A (family with sequence similarity 156 member A): is active in, IBA | located in, IDA
- NUP58 (nucleoporin 58): located in, IDA PMID:24315095; TAS; IEA
- ALOX5 (arachidonate 5-lipoxygenase): is active in, IBA | located in, EXP PMID:16275640; IDA PMID:19233132; EXP PMID:8245774; TAS; 1 more
- POLA1 (DNA polymerase alpha 1, catalytic subunit): located in, IDA PMID:9518481
- AGPAT3 (1-acylglycerol-3-phosphate O-acyltransferase 3): located in, IDA PMID:21173190; IEA
- AKAP6 (A-kinase anchoring protein 6): located in, IDA PMID:10413680; IEA
- ZC3HC1 (zinc finger C3HC-type containing 1): located in, EXP PMID:34440706; IEA
- ALOX5AP (arachidonate 5-lipoxygenase activating protein): is active in, IBA | located in, IDA PMID:19233132; TAS
- RAN (RAN, member RAS oncogene family): located in, IDA PMID:27541860; EXP PMID:8896452; EXP PMID:9822603; IEA
- PAFAH1B1 (platelet activating factor acetylhydrolase 1b regulatory subunit 1): located in, IDA PMID:11940666; IEA
- NPC1 (NPC intracellular cholesterol transporter 1): located in, IDA PMID:12554680; IEA
- NUP43 (nucleoporin 43): located in, IDA PMID:24315095; TAS
- MCM3AP (minichromosome maintenance complex component 3 associated protein): located in, EXP PMID:20005110; EXP PMID:21195085; EXP PMID:22307388; EXP PMID:23591820; 2 more
- POM121 (POM121 transmembrane nucleoporin): located in, IDA PMID:24315095; TAS
- FXR1 (FMR1 autosomal homolog 1): is active in, IDA PMID:32706158 | located in, IEA
- PLA2G4C (phospholipase A2 group IVC): is active in, IBA | located in, IEA
- OTULINL (OTU deubiquitinase with linear linkage specificity like): colocalizes with, IDA PMID:31056421 | located in, IEA
- XPO1 (exportin 1): located in, TAS PMID:9368044
- GLE1 (GLE1 RNA export mediator): located in, IDA PMID:24315095 | part of, IDA PMID:28035044
- MAD1L1 (mitotic arrest deficient 1 like 1): colocalizes with, IDA PMID:22351768 | is active in, IBA | located in, EXP PMID:18981471; IDA PMID:22493223; IEA
- MTMR6 (myotubularin related protein 6): is active in, IBA | located in, IDA PMID:16787938
- CETN2 (centrin 2): located in, EXP PMID:23591820; IEA
- CLIC1 (CLIC family member 1): located in, IDA PMID:9139710
- TYRO3 (TYRO3 protein tyrosine kinase): located in, ISS
- SUN1 (Sad1 and UNC84 domain containing 1): colocalizes with, IMP PMID:21610090 | is active in, IBA | located in, IDA PMID:19933576; IEA
- PLA2G4A (phospholipase A2 group IVA): located in, IDA PMID:11375391; IEA
- TOR1AIP1 (torsin 1A interacting protein 1): located in, EXP PMID:25461922; IDA PMID:25461922; IEA
- CHMP7 (charged multivesicular body protein 7): is active in, IBA | located in, IDA PMID:26040712; EXP PMID:28242692; IEA
- NUP133 (nucleoporin 133): located in, IDA PMID:24315095; TAS
- NUP85 (nucleoporin 85): located in, IDA PMID:24315095; TAS
- CHMP4B (charged multivesicular body protein 4B): is active in, IBA | located in, IDA PMID:26040712; IEA
- NUP160 (nucleoporin 160): located in, IDA PMID:24315095; TAS
- ABCF1 (ATP binding cassette subfamily F member 1): located in, EXP PMID:19570978; IDA PMID:19570978; IEA
- IST1 (IST1 factor associated with ESCRT-III): located in, EXP PMID:26040712; EXP PMID:28242692; IEA
- CHMP2A (charged multivesicular body protein 2A): located in, IDA PMID:26040712; EXP PMID:28242692; IEA
- PARP16 (poly(ADP-ribose) polymerase family member 16): is active in, IBA | located in, IDA PMID:22701565
- TREX1 (three prime repair exonuclease 1): located in, NAS PMID:10391904
- BNIP3L (BCL2 interacting protein 3 like): is active in, IBA | located in, IDA PMID:10381623; IEA
- NUP98 (nucleoporin 98 and 96 precursor): located in, IDA PMID:15146057; IDA PMID:24315095; IDA PMID:28221134; TAS
- TERB2 (telomere repeat binding bouquet formation protein 2): located in, IDA PMID:30718482; IEA
- NUP153 (nucleoporin 153): located in, IDA PMID:24315095
- PGRMC2 (progesterone receptor membrane component 2): located in, IDA PMID:25468996; IDA PMID:27754849; IDA PMID:28111073; TAS; 1 more
- LMO7 (LIM domain 7): located in, IDA PMID:17067998
- TMEM209 (transmembrane protein 209): located in, EXP PMID:22719065; IEA
- ITSN1 (intersectin 1): located in, EXP PMID:29599122; IDA PMID:29599122; IEA
- MTA1 (metastasis associated 1): located in, IDA PMID:24970816; IEA
- KPNB1 (karyopherin subunit beta 1): located in, EXP PMID:11891849; IDA PMID:22701565; IEA
- NUP93 (nucleoporin 93): located in, IDA PMID:24315095; IDA PMID:26878725; EXP PMID:9348540; TAS; 1 more
- TMEM170A (transmembrane protein 170A): located in, IDA PMID:26906412; IEA
- SLC67A1 (solute carrier family 67 member 1): is active in, IBA | located in, IDA PMID:16314844
- RBM15B (RNA binding motif protein 15B): located in, IDA PMID:19586903; IEA
- SREBF1 (sterol regulatory element binding transcription factor 1): located in, TAS PMID:8156598
- NUP50 (nucleoporin 50): located in, IDA PMID:24315095; IEA
- TMEM201 (transmembrane protein 201): located in, IDA PMID:27541860
- PARP1 (poly(ADP-ribose) polymerase 1): located in, IDA PMID:9518481
- CTDNEP1 (CTD nuclear envelope phosphatase 1): located in, IDA PMID:17420445; TAS
- TNKS2 (tankyrase 2): located in, IDA PMID:11454873; IEA
- PLPP7 (phospholipid phosphatase 7 (inactive)): is active in, IBA | located in, IEA
- UBXN4 (UBX domain protein 4): located in, EXP PMID:16968747; IEA
- SEH1L (SEH1 like nucleoporin): located in, IDA PMID:24315095; TAS
- IFI27 (interferon alpha inducible protein 27): located in, IDA PMID:11722583
- TERB1 (telomere repeat binding bouquet formation protein 1): located in, IDA PMID:30718482; IEA
- EBP (EBP cholestenol delta-isomerase): located in, IDA PMID:10406945; IEA
- BNIP1 (BCL2 interacting protein 1): located in, IDA PMID:7954800
- RANBP2 (RAN binding protein 2): located in, IDA PMID:20386726; IDA PMID:24315095; TAS; IEA | part of, IDA PMID:25294810
- GNAZ (G protein subunit alpha z): located in, TAS PMID:2117645
- SIGMAR1 (sigma receptor chaperone 1): located in, IDA PMID:10406945; EXP PMID:11476895; IDA PMID:9341151; IEA
- BANF1 (barrier to autointegration nuclear assembly factor 1): located in, EXP PMID:24600006; IEA
- TMEM33 (transmembrane protein 33): located in, IDA PMID:25612671; IEA
- NUP88 (nucleoporin 88): located in, IDA PMID:24315095
- NUP54 (nucleoporin 54): located in, IDA PMID:24315095; TAS; IEA
- WDFY3 (WD repeat and FYVE domain containing 3): located in, IDA PMID:15292400; IDA PMID:20417604
- CENPF (centromere protein F): located in, IDA PMID:12154071
- RANGAP1 (Ran GTPase activating protein 1): located in, EXP PMID:11854305; EXP PMID:15037602; IDA PMID:25468996; TAS; 1 more
- MYOF (myoferlin): located in, TAS PMID:10607832
- S100A6 (S100 calcium binding protein A6): located in, NAS PMID:12577318; IDA PMID:12601007; IDA PMID:12805373; IEA
- SYNE2 (spectrin repeat containing nuclear envelope protein 2): located in, IDA PMID:15671068
- GPER1 (G protein-coupled estrogen receptor 1): located in, IDA PMID:15705806
- CBX3 (chromobox 3): located in, ISS
- LMNB1 (lamin B1): colocalizes with, IDA PMID:21610090 | located in, TAS; IEA
- CALR (calreticulin): located in, IDA PMID:21590275; IEA
- HAX1 (HCLS1 associated protein X-1): located in, TAS PMID:9058808
- RBM15 (RNA binding motif protein 15): located in, EXP PMID:19586903; IEA
- MTOR (mechanistic target of rapamycin kinase): part of, IDA PMID:25294810
- ATF6 (activating transcription factor 6): located in, TAS PMID:10866666
- PTGER3 (prostaglandin E receptor 3): located in, TAS PMID:10336471
- AHCTF1 (AT-hook containing transcription factor 1): located in, EXP PMID:17098863; IDA PMID:24315095; EXP PMID:27341616; IEA
- SEC13 (SEC13 homolog, nuclear pore and COPII component): located in, IDA PMID:15146057; IDA PMID:24315095
- POLR2M (RNA polymerase II subunit M): located in, IDA
- ATRAID (all-trans retinoic acid induced differentiation factor): located in, IDA PMID:21723284; IEA
- NELL1 (neural EGFL like 1): located in, IDA PMID:21723284; IEA
- BICD2 (BICD cargo adaptor 2): located in, IDA PMID:20386726; IEA
- NUP37 (nucleoporin 37): located in, IDA PMID:24315095; TAS
- TMPO (thymopoietin): located in, TAS PMID:8530026; IDA PMID:25468996
- NUP205 (nucleoporin 205): located in, IDA PMID:24315095; TAS
- TOR1B (torsin family 1 member B): is active in, IBA | located in, IDA PMID:15147511; IEA
- ANXA11 (annexin A11): located in, NAS PMID:12577318; IDA PMID:12601007; IDA PMID:15197175; IEA

Genes annotated directly: is active in, IBA (21):
- CHMP4BP1 (charged multivesicular body protein 4B pseudogene 1)
- CHMP4A (charged multivesicular body protein 4A)
- CHMP4C (charged multivesicular body protein 4C)
- NEMP2 (nuclear envelope integral membrane protein 2)
- IPO9 (importin 9)
- IPO8 (importin 8)
- PARP6 (poly(ADP-ribose) polymerase family member 6)
- TOR3A (torsin family 3 member A)
- IPO7 (importin 7)
- TOR4A (torsin family 4 member A)
- CHMP5 (charged multivesicular body protein 5)
- IPO13 (importin 13)
- SUN5 (Sad1 and UNC84 domain containing 5)
- CSE1L (chromosome segregation 1 like)
- TOR2A (torsin family 2 member A)
- MGST3 (microsomal glutathione S-transferase 3)
- CHMP6 (charged multivesicular body protein 6)
- PARP8 (poly(ADP-ribose) polymerase family member 8)
- MGST2 (microsomal glutathione S-transferase 2)
- LMNTD1 (lamin tail domain containing 1)
- IPO11 (importin 11)

Genes annotated directly: located in, TAS (8):
- ATP1B4 (ATPase Na+/K+ transporting family member beta 4)
- CC2D1B (coiled-coil and C2 domain containing 1B)
- CNEP1R1 (CTD nuclear envelope phosphatase 1 regulatory subunit 1)
- LPIN1 (lipin 1)
- NPIPB3 (nuclear pore complex interacting protein family member B3)
- POM121C (POM121 transmembrane nucleoporin C)
- RANBP1 (RAN binding protein 1)
- UBE2I (ubiquitin conjugating enzyme E2 I)

Genes annotated directly: is active in, IBA | located in, ISS; IEA (4):
NEMP1 SPAG4 SUN3 TOR1A

Genes annotated directly: located in, IEA (38):
- ZMPSTE24 (zinc metallopeptidase STE24)
- SYNE4 (spectrin repeat containing nuclear envelope family member 4)
- GPX4 (glutathione peroxidase 4)
- DST (dystonin)
- SHISA5 (shisa family member 5)
- TNMD (tenomodulin)
- NUCB2 (nucleobindin 2)
- LMNB2 (lamin B2)
- CDK2 (cyclin dependent kinase 2)
- ITPR1 (inositol 1,4,5-trisphosphate receptor type 1)
- CLGN (calmegin)
- MAJIN (membrane anchored junction protein)
- RYR2 (ryanodine receptor 2)
- RNF43 (ring finger protein 43)
- PRKCZ (protein kinase C zeta)
- SCGB1A1 (secretoglobin family 1A member 1)
- TNKS (tankyrase)
- OSBPL6 (oxysterol binding protein like 6)
- NUP62CL (nucleoporin 62 C-terminal like)
- DNASE1 (deoxyribonuclease 1)
- OIT3 (oncoprotein induced transcript 3)
- RTCB (RNA 2',3'-cyclic phosphate and 5'-OH ligase)
- MNS1 (meiosis specific nuclear structural 1)
- RNF180 (ring finger protein 180)
- FAM169A (family with sequence similarity 169 member A)
- FAF1 (Fas associated factor 1)
- PCYT1A (phosphate cytidylyltransferase 1A, choline)
- ANXA7 (annexin A7)
- LRRC59 (leucine rich repeat containing 59)
- LEMD3 (LEM domain containing 3)
- SPDYA (speedy/RINGO cell cycle regulator family member A)
- FANCL (FA complementation group L)
- MX1 (MX dynamin like GTPase 1)
- MX2 (MX dynamin like GTPase 2)
- RAC2 (Rac family small GTPase 2)
- TRPC7 (transient receptor potential cation channel subfamily C member 7)
- GABRB1 (gamma-aminobutyric acid type A receptor subunit beta1)
- CYBB (cytochrome b-245 beta chain)

Genes annotated directly: located in, ISS; IEA (8):
C12orf43 DES GHDC IRAG2 MLIP NSMF PLAAT3 VRK2

Complexes and other annotated entities (2):
- Amyloid-beta protein 42 oligomeric complex: colocalizes with, IDA PMID:19406747
- Nuclear pore complex: located in, IDA PMID:24315095

Further genes annotated to more specific terms (240):
ABL1, ADRA1A, ADRA1B, AGFG1, AK9, AMBP, ANXA4, APP, AQP1, ARL6IP6, ATP11B, ATP2A3, BCHE, BCL2, BCL2L1, BCL2L10, BOK, BRIP1, C9orf72, CACYBP, CANX, CASC3, CASK, CCAR1, CCND1,
CCND2, CCNI, CD2AP, CD38, CDK4, CEMIP, CENPV, CEPT1, CERS2, CHMP1A, CHMP1B, CHMP2B, CHMP3, CLK1, CLMN, CMTM3, CPNE1, CPTP, CUEDC2, DHCR7, DHX37, DISP3, DMPK, DNAJB12, DNAJB14,
DNAJB2, DNAJC1, DPY19L2, DPY19L2P2, DTL, DTX2, DUSP2, DUX4, EDNRB, EGFR, EI24, EIF5A, EIF6, ENO1, ENY2, EPC1, ERBIN, ERN1, FAM111B, FAM209A, FAM209B, FZR1, GCH1, GCHFR, GHRHR,
GNAQ, GRK5, GRM5, GTF3C3, GUCY2D, GUCY2F, H2BW1, HABP4, HLCS, HMGA1, HPN, HUWE1, IFFO1, IGF2R, IL15RA, INPP4A, INTS1, INTS2, INTS5, IPO5, ITPR3, ITPRIP, KCNH1, KDR, KLHDC2,
KPNA1, KPNA2, KPNA3, LMNTD2, LRPPRC, LYPLA1, MACO1, MAD2L1, MAD2L1BP, MATR3, MINDY3, MRTFA, MTDH, MVP, MYO6, MYORG, NARF, NAV3, NLRP6, NOC4L, NOS1AP, NPAP1, NPIPA1, NPR1, NR4A1,
NRXN1, NUP210L, NUTF2, NXT1, NXT2, OSBPL3, OSBPL7, OSBPL8, P2RX6, PAK1, PAK5, PCID2, PCNA, PHF11, PHF20, PLAAT1, PLCB1, PLRG1, PML, POM121B, POM121L2, PRICKLE1, PRKG2, PRR14, PSEN1,
PSEN2, PTGDS, PTGES, PTGS2, QRICH2, QSOX2, RANBP17, RANBP3, RANBP3L, RBMX2, REPIN1, RETSAT, RGPD1, RGPD2, RGPD3, RGPD4, RGPD5, RGPD8, RIF1, RNF13, RNF220, RNF6, RRP12, RTEL1, SCRN1,
SDCBP, SENP2, SEPHS1, SETBP1, SLC22A3, SLC30A1, SLC52A3, SLC75A1, SMAD1, SMAD3, SMOX, SNCA, SNUPN, SORL1, SORT1, SPAST, SPATA46, STAU2, STX1A, STX1B, SUMO1, SUV39H1, TAF3, TBC1D20, TET1,
TEX2, TFDP3, TM7SF2, TMC6, TMC8, TMCO5A, TMEM109, TMEM120A, TMEM120B, TMEM147, TMEM168, TMEM176B, TMEM18, TMEM38A, TMEM38B, TMEM43, TMEM53, TMEM97, TMX4, TNRC18, TOR1AIP2, TRAPPC2B, TRIM27, TUBB, TUG1,
TXLNG, UGT2B28, UNC50, VAPA, VPS4A, VPS4B, WTAP, XPC, XPO4, XPO7, XPOT, ZBED1, ZNF224, ZNF354C, ZNF383
